ZNF860 (zinc finger protein 860)
Homo sapiens, ChEA3 tissue library, heart

Content: genes co-expressed with the factor in samples of this tissue

Co-expressed genes (300):
ABC14-864958H18.2, FTH1P8, RPS18P9, SCN2A, CTTNBP2NL, CTC-281F24.5, DBH, KCTD11, SPDYE12, AC023908.1, ADAM21P1, CATSPERE, OVCH2, ERMAP, FAM27B, LINC03124, ANKRD13C-DT, CDYL2, RP11-611L7.2, PABPC1P4, TMED7-TICAM2, OS9, SLC50A1, SEC22B, TMEM256-PLSCR3,
NUTF2P2, L3HYPDH, RCN1P2, RP11-611O2.3, NBPF3, AC093724.2, EXO5, BTNL10P, ST13P4, IL21R, MGAT2, CTB-60B18.10, FSIP1, RP11-453E17.3, FAM86B3P, RP11-83J16.3, HSD17B6, RUNX2, CICP4, RP11-51F16.9, OR5BA1P, AMD1P1, FAM91A1, RFLNA, RP11-241F15.7,
CSNK1G1, ADAM21, PCED1B, ATG101, BMP8A, FAM86HP, CENPBD1P, FLG, CLEC12B, TRHDE, FAM86EP, AC009963.3, FRG2KP, RP3-407E4.4, AL589743.1, C10orf143, ZBTB45P2, INCA1, LMO7DN, CLCP1, MED27, TFAP2E, AL450992.6, LARP6, RPL29P23,
CCPG1, KRT16, FAM228A, UCHL3, RP13-228J13.10, KTI12, RP11-632K20.2, FUT4, RPS10P28, ZFP41, RP11-322E11.6, CBR3, FAM86FP, NT5C1B, GARIN4, U47924.6, CD27, BRD3OS, RPS4XP16, MARK2P9, DUXAP9, RCN1, PADI6, ZNF137P, MMP12,
PYY2, ST13P6, HEXA, AC108938.5, RP1-131F15.2, FBXW10B, GJB5, TP53TG3B, TSTD3P, ETDB, CH17-13I23.3, RAET1G, RP11-264F23.1, FAM25G, WFIKKN2, RNF32, OR2A9P, RP11-419C5.2, LL22NC03-80A10.6, UBXN8, FAM86C1P, TRPV5, AC006115.6, KRT18P34, FAM231D,
NPIPB15, RAB44, H3-7, CTD-2575K13.6, TPTEP1, RP11-727A23.1, SLC25A1P5, SLC30A5, CTA-963H5.5, FERD3L, RSPH10B, ALX3, SLC16A6P1, OR6M2P, PTCHD3P1, LA16C-306E5.2, ALKBH6, MICB, ANKRD6, ZNF773, FRMPD3, CDIPTOSP, AL135791.1, PSCA, ARAP2,
RP11-467J12.4, RP11-345F18.1, RP13-210D15.9, H1-12P, DNAAF4, GOLGA8O, AMMECR1L, RP11-119D9.4, SLC25A51, TMEM191A, MRPS31P4, CDK3, FAM90A26, PFN1P6, PRPF18, AC018755.18, POLR1E, RP11-313M3.1, FADD, TMEM260, KDM8, GPAA1P1, ZNF341, MED28P7, H2BP1,
PPIEL, ARMH1, FAM187A, ZCCHC18, RP11-385J1.3, AC010547.9, RP5-1061H20.3, CTD-2331H12.8, GHRHR, PNOC, ARSLP1, ENPP7P3, RP11-368J21.3, TSSK1B, RPL23AP87, KRTAP5-2, SLC22A4, RPS9P1, FOXD2, LMOD1, HCG9P5, H3P4, MICD, SUGT1P1, RP11-402P6.13,
RAB40AL, RP11-1281K21.2, UPK1A, IQCH, RP11-3B12.4, LILRA4, RP11-369J21.13, RP11-274B21.13, RP11-65B7.2, GS1-259H13.13, AC002519.6, ZNF23, IGFBP7, HCG4P7, RP11-134G8.6, RP11-848P1.9, ZNF286B, SATB2, HSPD1P6, RP11-340E6.1, RP11-214K3.25, TMEM102, PDXDC2P, STRIP1, RP11-260N14.1,
DUXAP8, RP11-55J15.2, RPL23AP25, RP11-27I1.4, TMED6, IGKJ4, RP11-108M9.5, RP11-433C9.3, RP11-113D6.10, LY6G6E, ZNF57, RP1, RRN3P2, STPG4, ZNF729, PDPK2P, FGF14, MT1XP1, CXorf49, CXorf49B, OR2A7, RNF126P1, RPSAP41, RP11-822E23.6, ERICH2,
FRG1JP, FAM182B, ELOA, ZBTB45P1, SULT1A3, OR7E101P, CFAP99, NBEAP3, ESRRAP2, RP1-34B20.4, DUSP18, BET1L, CTD-2116N17.1, ZMYND10, ZNF816, CHSY3, RP11-235D19.4, RP11-763B22.7, SEPTIN7P6, CASP1P2, OVCA2, KRT23, STPG2, GRIFIN, AC005779.2,
BPI, OR52V1P, C3orf80, OR2A4, ALPP, TCAF2P1, ZSCAN32, PDE4DIPP4, SLC25A52, RP11-119J18.1, GS1-114I9.3, AF011889.5, KCNK15, HMGN2P27, CTD-2207L17.1, AC090774.2, CHRM1, TMEM61, RPL13P6, THTPA, AMY1A, ERICH6, ACTG1P10, RBMY2BP, HNRNPCP2
